Organism: Homo sapiens
Source: PathWhiz, Enrichment Map gene sets

Genes (28):
BCAT1 HMGCL BCKDHB MCCC1 ACAA2 OXCT1 AUH ACADSB DLD ACADS ACADM ABAT HSD17B10 DBT ACAD8 ACAT1 HMGCS2 MCCC2 ALDH6A1 ALDH2 HIBADH AOX1 ECHS1 PCCA BCKDHA
HIBCH PCCB IVD

Pathway: 2-Methyl-3-hydroxybutyryl-CoA Dehydrogenase Deficiency
Identifier: PW000061
